Relations of Homo sapiens FBXL8 in curated interaction databases, through Pathway Commons

FBXL8 interacts with ALAS1 (IntAct/BioGRID) [PMID 32296183]; CUL1 (IntAct/BioGRID) [PMID 21145461, 29103612]; HSP90AA1 (BioGRID) [PMID 22939624]; HSP90AB1 (IntAct) [PMID 22939624]; ORC4 (BioGRID) [PMID 21988832]; PHB1 (BioGRID) [PMID 27025967]; PICK1 (IntAct/BioGRID) [PMID 32296183]; SKP1 (IntAct/BioGRID/HPRD) [PMID 10531037, 19159283, 25416956, 26496610, 27705803, 32296183 and 1 more]; SNAI1 (IntAct/BioGRID) [PMID 28514442, 33961781]; UBE2M (BioGRID) [PMID 28581483].
FBXL8 is in a complex with CUL1 (IntAct) [PMID 11961546, 14681455, 15520277, 33234069, 34445249, 35438057]; RBX1 (IntAct) [PMID 11961546, 14681455, 15520277, 33234069, 34445249, 35438057]; SKP1 (IntAct) [PMID 11961546, 14681455, 15520277, 33234069, 34445249, 35438057].